positive regulation of SCF-dependent proteasomal ubiquitin-dependent catabolic process
Mus musculus, Gene Ontology annotations

Any process that starts or increases the rate, frequency or extent of SCF-dependent proteasomal ubiquitin-dependent protein catabolic process, the chemical reactions and pathways resulting in the breakdown of a protein or peptide by hydrolysis of its peptide bonds, initiated by the covalent attachment of ubiquitin, with ubiquitin-protein ligation catalyzed by an SCF (Skp1/Cul1/F-box protein) complex, and mediated by the proteasome.

Identifier: GO:0062027
Parent terms: is a positive regulation of proteasomal ubiquitin-dependent protein catabolic process; is a regulation of SCF-dependent proteasomal ubiquitin-dependent protein catabolic process
Regulates: positively regulates SCF-dependent proteasomal ubiquitin-dependent protein catabolic process
Aspect: biological process
Evidence codes: IEA electronic annotation; ISO sequence orthology

Genes annotated directly (3):
- Set (SET nuclear proto-oncogene): involved in, IEA
- Mtor (mechanistic target of rapamycin kinase): involved in, IEA; ISO
- Ccdc6 (coiled-coil domain containing 6): involved in, IEA; ISO
